Translation Factors
Mus musculus, miEAA, miRPathDB WikiPathways mature

microRNAs (7):
- mmu-miR-1839-5p
- mmu-miR-1897-3p
- mmu-miR-331-5p
- mmu-miR-465a-3p
- mmu-miR-465b-3p
- mmu-miR-465c-3p
- mmu-miR-5128
